# SP2 (Sp2 transcription factor)

Organism: Homo sapiens
Source: ChEA3 tissue library, retina
Content: genes co-expressed with the factor in samples of this tissue

Co-expressed genes (300):
GNG13, ZNF385A, POM121, MTATP6P1, PRRT1, RIPOR1, ATN1, LDOC1, VAMP2, CLIP3, ATP6V0C, NR1D1, RTL8A, CDK5R2, RAB3A, CABLES2, GORASP2, STXBP1, ZNF467, ATP5PF, TPBGL, PRR14, DUSP8, INAFM1, RTP5,
DRD4, RTBDN, ANKRD34A, R3HDM2, GNAO1, TRAC, FBRS, SLC17A7, GRINA, FEV, PCSK1N, POM121C, DYNLRB1, SYN1, NAT16, SRCAP, CALY, GPS2, C19orf81, HSPB6, RAB7A, YPEL3, HIRIP3, CFAP77, SDR39U1,
RAB4B, F8A1, MT1F, SMDT1, FAM120B, ZNF362, C1QL1, SYVN1, LSM12, NOL4L, SAXO5, RASGRF1, TBC1D17, GSK3A, CHCHD10, CCDC92, ATP1B2, TLCD3B, RDH8, LHPP, COX10, MNT, KCTD13, OCEL1, CAMK2N2,
NUP214, SMIM29, GABARAPL2, ATP6V0A1, C1orf122, PCIF1, CDR1, EPB41L1, STX1B, CX3CL1, ABCG4, SUSD6, SPAG7, LIN7B, SNCB, TCEA2, TLE5, BACC1, C1QL2, ASPDH, PDE4A, TUSC2, PANX2, MYPOP, ZER1,
RERE, IQSEC1, ACHE, WNK2, LINGO1, INPP5J, FAM193A, CDIP1, TRAJ49, BICRAL, FIZ1, ATP5IF1, UBE2M, NUDC, MEF2D, SMIM45, LCMT2, COPS9, MAP4K1, BID, PIP4P1, SLC45A1, SLC41A1, DRD2, C6orf136,
WBP2, MT3, MT-ATP8, OR13J1, AC243587.1, HMGN2P5, MARCHF9, IFI27L2, TMEM138, BCAN, TRAPPC1, CEND1, PPP1R7, TMEM108, PCP4, CNRIP1, RTL8C, CACNG3, GSC2, MBD6, ATP6V0B, GP1BB, RAB11B, STAC2, TOB2,
ESPN, POLR2A, TUBG2, NRTN, CTC-487M23.8, KAT7, TSPAN7, AC107982.4, HNRNPUL1, KLC2, RNF111, SIN3A, BRD3OS, UBQLN2, MRTFA, RP11-291L22.9, ROGDI, HIPK2, TMEM59L, HIVEP3, PVALB, RANGRF, HAPLN4, TFPT, GRIN1,
FAM117A, AMACR, DEDD, CBX4, PHF1, UQCR11, PHF12, WDTC1, SMAP2, SYT3, DCTN1, ATP5F1D, MT1G, PRIMA1, SULT4A1, NCDN, TESK1, SYNGR3, LAMTOR5, ANKRD33, LRRC46, GNAZ, SPINK4, ESRRB, RP11-624J6.2,
ARL3, CCDC136, USP2, TCEAL6, SOX15, CLEC2L, LGI3, ABHD8, CPNE6, COX4I1, HCN1, PACS1, TERF2, ADRB1, CORO2B, KCNC1, UBALD1, NDUFB10, ZNF580, SPACA9, MAPK8IP2, SNAP91, CNNM1, ATG13, MT-ND5,
APOO, FBXL16, PMM1, TMEM127, VIP, SLC32A1, PMVK, SEPTIN1, PCBP3, PSMC5, HCST, IDI2, KLF16, SYCE3, CIPC, DIRAS1, AL034550.1, CALM3, RP11-169I9.2, COX7A1, ASB8, TECR, MT-CO2, MGRN1, HCN2,
ZNF771, RTN4RL1, ARID5A, TMEM175, HPCA, DHPS, SLC6A9, RCAN2, ANKRD53, RPS15, ZNF444, KAT5, YJU2, F8A3, RPRD2, PPP2R5B, VDAC1, OPN1MW2, POU6F1, PEBP4, CPLX1, ACOT7, ZFR2, MEA1, DDRGK1,
PLEKHB1, SLITRK2, COBLL1, STUB1, PABPC1L2B, DNAJC28, TCEAL3, TSHZ1, U2AF1, UQCRQ, FAIM2, PIGZ, LIN37, PALM3, SPPL2C, DCXR, KCNJ10, EPDR1, SYN2, IDH3G, WFDC2, JUND, SCRT1, AFF1, TAFA3
